Disease: familial lipoprotein lipase deficiency
Species: Homo sapiens
Database: GenCC gene-disease validity submissions
Identifier: MONDO:0009387

Genes (1):
- LPL (lipoprotein lipase): definitive (autosomal recessive, Ambry Genetics); strong (autosomal recessive, Genomics England PanelApp); strong (autosomal recessive, Labcorp Genetics (formerly Invitae)) PMID:1752947 PMID:8675619; definitive (autosomal recessive, Laboratory for Molecular Medicine); 3 more
